Relations of Homo sapiens RPL10P16 in curated interaction databases, through Pathway Commons

RPL10P16 interacts with CAND1 (BioGRID) [PMID 21145461]; COPS5 (BioGRID) [PMID 21145461]; CUL1 (BioGRID) [PMID 21145461]; CUL2 (BioGRID) [PMID 21145461]; CUL3 (BioGRID) [PMID 21145461]; CUL5 (BioGRID) [PMID 21145461]; NEDD8 (BioGRID) [PMID 21145461].